Organism: Homo sapiens
Source: Harmonizome dataset GO Biological Process Annotations 2015
Set type: biological process

Genes (28):
INTS4 ELL2 INTS10 INTS2 INTS9 INTS12 INTS8 ZC3H8 INTS7 INTS11 ICE1 DKC1 INTS3 ELL INTS5 ICE2 SNAPC3 SNAPC2 INTS6 EXOSC3 INTS1 TUT1 SNAPC4 USB1 RPAP2
MEPCE ELL3 EXOSC2

Gene set: snrna metabolic process
The chemical reactions and pathways involving snRNA, small nuclear RNA, any of various low-molecular-mass RNA molecules found in the eukaryotic nucleus as components of the small nuclear ribonucleoprotein. (Gene Ontology, GO_0016073)
Link: http://amigo.geneontology.org/amigo/term/GO:0016073
